Factor: Ncapd3 (non-SMC condensin II complex, subunit D3)
Species: Mus musculus
Database: ChIP-Atlas target genes
Method: ChIP-seq peaks within 1 kb of the transcription start site, averaged over public experiments; at most 1,000 genes are listed

Genes ranked by mean peak score (1000):
Psmb2, Qrich1, Hspa4, Eif4a3, Denr, Stxbp4, Cox11, Cdk12, Supt5, Zbtb40, Mapk14, Fam76a, Arf3, Psmd5, Ireb2, Scamp5, Rraga, Styxl1, Mdh2, Wdr27, 1600012H06Rik, Wdr77, Atp5pb, Creld2, Alg12,
Uhrf2, Nsun3, Herc1, Mob1a, 4833439L19Rik, Ankfy1, Sec23ip, Tmem209, Ssmem1, Nudt1, Slc35b4, Crebzf, Micos10, Rbm39, Map3k7, Fubp1, Dnajb4, Ube2d3, Slc25a4, Spdl1, Banp, Rbm26, Btbd10, Nptn, Ppp4r3b,
Smdt1, Naa35, Tspyl1, Coq9, Ciapin1, Mfsd8, Rps28, Ndufa7, Rps19, Ncoa4, Ddhd2, Ttc14, Lsm14a, Akap11, Mms22l, Dbr1, Rpl7a, Rnpc3, Med22, Atf2, Puf60, Tmco1, Eif5, Ercc6l2, Lamp1,
Srsf10, Rps3a1, Exo5, Zzz3, Icmt, Smim10l1, Copb2, Wdr6, Ptpn4, Rc3h2, Zfp566, Edrf1, Prdx1, Nop14, Grk4, Cct8, Marchf7, Josd2, Rpl26, Prpf4, Get4, Cdc26, Phf12, Mcts2, Tcf25,
Asxl1, Abhd18, Ubr3, Atf7, Golm2, Vps4b, Sugp1, Mau2, Dctn2, Rnf4, Rpl10a, Tubgcp5, Rps7, Abi1, Rfesd, Luc7l2, Cdc5l, Micu2, Hsbp1, Rpl12, Lrsam1, Zfp317, Mpc2, Dcaf6, Gdi2,
Exosc10, Naa38, Cyb5d1, Trappc2, Ofd1, BC004004, Dffa, Agl, Cul5, Kazald1, Septin7, Cct5, Atpsckmt, Chuk, Pcmtd1, Tas1r1, Nol9, Npm1, Mettl16, Pcnt, Pibf1, Dis3, Haspin, Glce, B230219D22Rik,
Dars1, Myef2, Srcap, Fadd, Tmem18, Wdr73, Slc25a11, Rnf167, Ncapg2, Tmem183a, Xpc, Lsm3, Spsb3, Nubp2, Sap18b, Sap18, Tasor2, Ikzf5, Acadsb, Pbld2, Hnrnph3, Mysm1, Smarca5, Ehd1, Polr2b,
Noa1, Mrps14, Cdc20, Zbtb2, Smg5, Sipa1l1, Cenpt, Pnpla6, Ddx20, Ergic2, Relch, Pign, Ssbp1, Drg1, Rab33b, Mre11a, Ankrd49, Asph, Rpp38, Stk38l, Chaf1a, Vmac, Ndufa11, Zcchc14, Yipf3,
Polr1c, Tmem129, Tacc3, Ramac, Matr3, Timm13, Zkscan2, Spc25, Rfx1, Ggnbp2, Zfp91, Lpxn, Smc1b, Mob1b, Ppm1g, Tcf3, Ptgr2, Slc15a4, Dzip3, Cip2a, Gpatch3, Camk2d, Ska3, Mrpl57, Dguok,
Gpbp1, Nktr, Snx5, Mgme1, Slc39a9, Erh, Nudt2, Kif24, Slc26a8, Sec62, Lrif1, Fam135a, Mbtps1, Bckdk, Nup58, Rab5c, Wnk1, Huwe1, Cd2ap, Ncapg, Kpna2, Vdac3, Nol11, Adnp, Nrbf2,
Etfa, Cep350, Slc39a7, Rxrb, Thada, Mrtfb, Lsm8, Ino80, Rab6a, Rictor, Dnajc27, Kin, Atp5f1c, Med1, Ift74, Rps2, 1110004F10Rik, Csde1, Spata33, Chmp1a, Txndc9, Eif5b, Gmppa, Hells, Nanp,
Bzw1, Zwilch, Zfp286, Rpl4, Ahctf1, Tab3, Ccdc62, Adss, Yy1, Wrap53, Trp53, Tspyl4, Snrpg, Clptm1, Lyrm7, Gid8, Dido1, Sec63, Mak16, Tmem134, Aip, Rpl17, Usp47, Upf3a, Polr2e,
Arl2bp, Usp53, Rbm15, Slc5a6, Atraid, Nfyc, Rps15a, Ssr4, Naa25, Idh3g, Zmym3, Laptm4a, Nprl3, Pmf1, Gpr19, Srp19, Ralbp1, Slc12a2, Suv39h1, Bclaf1, Yod1, Thap7, Pop7, Akap1, Rfc5,
Psph, Cct6a, Ppp1r2, Ttll9, Zfp346, Strip1, Brf1, Ptges3, Mrps7, Gga3, Phf5a, Aco2, Gtf2a1, Rps6, Dhx9, Stag3, Gpc2, Smndc1, Thap1, Troap, Tmem107, Grb2, Cand1, Zdhhc5, Taok1,
Tpr, Odr4, Xrra1, Spcs2, Ints13, Fgfr1op2, Poldip3, Cd2bp2, Tmx3, Khsrp, Gga1, Trim24, Zfp219, Cdc45, Timm17a, Lrrc28, Nkrf, Zfp386, Map2k2, Atp5mc1, Cacybp, Ttc32, Tmem116, Erp29, Ell,
Shprh, Tmem127, Nmd3, Ciao1, Smarcd2, Serbp1, Hyou1, Rmi1, Hnrnpk, Pik3r2, Ccnt1, Csnk1g3, Mafg, Gclm, Cyc1, Ccnb1, Pigyl, Srsf5, Zfp512b, Cep85, Stn1, Stx4a, Srsf4, Srrt, Dgke,
Ift46, Carmil1, Supt16, Tex9, Cul3, Rps11, Chst12, Map10, Nucleolin, Trappc1, Cntrob, Smg7, Pxmp2, Pole, Aga, Hspa12a, Eno4, Dnajc12, Setdb2, Gm45935, Cab39l, Mettl8, Dcaf17, Ints9, Hmbox1,
Bcas3, Wrnip1, Drc4, Ppm1d, Churc1, Mrpl40, Hira, Cops3, Trim37, Ube2d2a, Rpl23a, Cry2, Etf1, Sbno1, Rpl27a, Fbn1, Chic2, Ppcdc, Smc4, Ift80, Fzd6, Nucks1, Tmem41b, Fsip1, Taf1d,
Bkgd, Cabin1, Polr3h, Nop58, Siah1b, Vmp1, Ptrh2, Vamp3, Yif1b, Lcmt2, Mapda, Vps35, Orc6, Cnpy2, Micu3, Cnot3, Nsd3, Spg11, Atf4, Kctd5, Bola1, Sf3a2, Plekhj1, Mccc2, Cry1,
Hdac6, Eif2ak2, Haus1, Ppp1r12a, Taf11, Pam16, Kmt2b, Sowahc, Septin10, Mex3c, Prdx4, Zfp33b, Tab2, Zfc3h1, Thap2, Cenpb, Sh3bgrl, Gtpbp2, Taf7, Usp5, Larp4b, Cdca3, Tsr1, Sgsm2, Plod2,
Cnbp, Rbpj, Ube3a, Dck, Aff4, Agbl3, Bod1, Ppp1r15a, Plekha4, Ube2e3, Cnot6l, Haus4, Pcm1, Dmxl1, Rtf2, Clba1, Pals1, Erlin1, Arid3a, Upf3b, Sprtn, Exoc8, Lyrm4, Fars2, Slc25a28,
Kif2a, Atxn10, Rab36, Riok2, Ankrd13c, Magoh, Arhgap35, Nsun4, Ate1, Tssc4, Nup62, Il4i1b, Atf5, Snapin, Camk2g, Leng8, Ddx3x, Tdp2, Acot13, Ythdc1, Ash2l, Thoc1, Srsf3, Wdr44, Dohh,
Rpl28, Mars1, Eaf2, Ap2a2, Abl1, Nup133, Mepce, Capn15, Fign, Cox7b, Zcwpw1, Cwc22, Trim59, Pradc1, Cct7, Rmp64, Fancc, Ercc5, Mmaa, Ncor2, Rfwd3, Ankrd17, Zfp53, Mapkapk2, Faf2,
Lin7c, Myo9b, Haus8, Ythdf1, Unkl, Tlk2, Pds5a, Prkdc, Mcm4, Me2, Snrnp70, Srp72, Mtfr1l, Zfp867, Gspt1, Gm27021, Emc8, Cox4i1, Rapgef6, Limk2, Mcl1, Rnf19b, Tfip11, Rps15, Hmgb3,
Ece1, Ppip5k2, Gin1, Smc1a, Ribc1, Hacl2, Thap11, Ninl, Sephs1, Rbfox2, Wdcp, Tkt, Dyrk3, Zpbp, Dhrs13, Spryd4, Tnrc6b, Ssbp4, Rpl19, Zbtb25, Zbtb1, Tnfaip1, Ift20, Cyrib, Eml5,
Lgals8, Snupn, Btrc, Tmpo, Fundc2, Tmem245, Pole3, 4933430I17Rik, Smarcad1, Pou4f1, Bche, Glis1, 4930503B20Rik, Dynlt2a2, Dynlt2a3, Qtman, Drap1, AI837181, Ctdp1, Trip12, Fbxo36, Wbp11, BC049715, Srebf1, Tcte3,
Mpv17l2, Megf8, Ermard, Mcm7, Ap4m1, Mphosph6, Mybl1, Atg16l1, Pfkfb2, Rbm4b, Clic4, Sdr39u1, Top3a, Smcr8, Prps1l3, Mipol1, Ogdh, Incenp, Zfp398, Tle3, Ccnj, Sharpin, Maf1, Ermardl2, Parpbp,
Nup37, Rhob, Pcid2, Cul4a, Ksr2, Rpl35, Grcc10, Nfatc3, Utp3, Ptpmt1, Itgb1bp1, Cpsf3, Lhfp, Fbxw11, Foxp2, Jtb, Washc3, Gadd45a, Usp37, Cnot9, Ermardl1, Rnf149, Stimate, Cdkn2a, Dnai3,
Canx, Nutf2, Txnrd1, Phospho1, Mlec, Tbc1d1, Ifrd1, Eed, Xndc1, Rnf121, Fyco1, Eif2s2, Mtch2, Ccdc90b, Stim2, Zbtb42, Acad9, Zdhhc17, Nagpa, Raver1, Cetn3, Rabgef1, Tial1, Ghitm, Polr2d,
Arhgef12, Sf3b5, Ggnbp1, Bak1, Zfp62, Eif3j2, Eif3j1, Wac, Atxn2l, Tubb2a, Polg, Optc, Ssr1, Zfp941, Ost4, Fyn, Ptpn23, Cyb5r1, Commd10, Abcb8, Tpp2, Ric8b, Thtpa, Morc3, Ints7,
Dtl, Gpank1, Csnk2b, Zbtb22, Tollip, Hilpda, Atf6, Ddx23, B4galt1, Tesmin, Trappc11, Rwdd4a, Calr3, 1700030K09Rik, Mesd, Reps1, Cfap97, Rdm1, Zbtb5, Ism2, Clk3, Trim26, Tgoln2, Tgoln1, Nox4,
Myo1c, H3f3a, Recql4, Lrrc14, Pikfyve, Idh1, Zc3hav1, Wdtc1, Vcl, Pola1, Pkig, Mrpl4, Lrpap1, Ndufv1, Hspa9, Tsc22d1, Klhl21, Mcm9, Ube2j1, Fam20c, Eapp, Kpna1, Ppm1b, Dapk3, Zbtb41,
Afg2a, Nudt6, Tlnrd1, Myadm, G3bp2, Appl1, Lyrm1, Dcun1d3, Daxx, Tmem97, Selenoh, Pkn2, Hmg20b, Lrguk, Gps2, Pex39, Sephs2, Abcc5, Rapgefl1, Hnrnph2, Gla, Slc26a2, Ints2, Trmt10a, Mttp,
4930447C04Rik, Cse1l, Tmem250, 2900026A02Rik, Zfp827, Ing3, Lman2, Gorasp2, Osbpl9, Dlc1, Mppe1, Cbx1, Gdpgp1, Cib1, Gtf2i, Gtpbp6, Crem, Armc5, Zfp696, Myh10, Virma, Zcchc3, 6820408C15Rik, Rad23a, Tle4,
Sptlc2, Zfp446, Nipsnap2, Epc2, Armc7, Sspn, Lcorl, Ubtf, Il1rap, Rtcb, Camta1, Eloc, Nbr1, Brca1, Unk, Iqgap3, Dhrs11, Net1, Hs6st3, Snx14, Pa2g4, Dcun1d4, Arrdc2, Fus, Brwd1,
Galnt13, Herpud2, Ccnl2, Ubxn6, Dcaf1, Got1, Zfp951, Dek, Mrpl2, Klc4, Scaf4, Atic, Wdfy1, Tpd52l1, H3c6, Ttc1, Lamtor4, Zswim7, Ttc19, Mrpl22, Cmtm7, Cdc6, Txnip, Endov, Dlx1,
Rcan1, Tbc1d9, Slc68a1, Arl15, Scg3, Rnf103, Dph6, Med20, Gm20517, Bysl, Cdiptos, Cdipt, Arid1a, Rpl9, Lias, Crlf3, Scpep1, Crtc1, A430005L14Rik, Sec24c, Dcaf7, Slc7a5, Stt3b, Exosc8, Alg5,
Gpn3, Fam216a, Stk35, Tsen2, Tex14, Arnt2, Sf3b2, Polr2a, Pih1d1, Aldh16a1, Pdcd4, Spag16, Lrwd1, Alkbh4, H3c14, Calm1, Spata1, Nudcd1, Gng5, Eny2, Traf7, Ptpa, Crat, Cc2d1b, Brat1,
Gtf2b, Dscc1, Ranbp9, Dpp3, Rbm18, Mrrf, Zfp260, Gtf3c6, Asb7, Srsf2, Mfsd11, Golga3, Wdr90, Pgp, Tdg, Adk, Arid5a, Tfpt, Prpf31, H3c7, H3c15, Golim4, Ap5s1, Qki, Gtf2f1,
Gtf3c2, Lrrc4c, Trap1, Tex261, Fbxw7, Zfp672, Dnah7b, Porcn, Prpsap2, Zranb3, R3hdm1, Lztr1, Ctdsp1, Rab35, Prickle1, Macrod2, Tubb2b, Sptan1, H2ac19, H2ac18, Dock1, Lrrc42, Ift25, Tti2, Zfp940
